microRNA: mmu-miR-1982-5p
Species: Mus musculus
Database: DIANA-TarBase v9

Targets supported by HITS-CLIP (6):
2900026A02Rik Bscl2 Eef1b2 Hnrnpa0 Nfya Tgfbr1
